Organism: Homo sapiens
Source: Harmonizome dataset GO Biological Process Annotations 2015
Set type: biological process

Genes (1184):
TNIP1 IL1RN GRIN2B TRIM35 HSP90B1 IRAK1 IL4 CFL1 KIT PDE1A KNG1 CREBBP NLRP1 BPIFB1 SERPING1 CXCL8 KIR2DS4 HMGB1 ECSIT CFH TREM1 ADORA1 TAC1 TNRC6A FOSL1
EP300 CCL11 RPS6KA2 RARRES2 CCL2 PIN1 ITPR1 PRKACB IL5RA CHID1 IRAK2 ABI1 PRKCSH FN1 SUSD4 DOCK1 BPI UBE2D2 DHX58 UBE2L6 ADORA2A YWHAB PTK2 SIRT2 ADCY2
CCL17 CD1D ADCY9 TLR2 APOBEC3F MAPK8 BPIFB3 C8G TRIM11 ARPC2 PLA2G1B MYD88 ATG5 IFIH1 FCN1 DUSP6 PRKCD KIR2DS1 OR2H2 BTC CYP4F11 DEFB127 CEBPA CAMK1D VAV2
CSF1 JUN PLAC8 FPR2 ECM1 AGER GABRA5 PTK2B TLR8 MRGPRX1 SEMA7A NFKBIB VSIG4 PCBP2 PTGDR FGF23 ZBP1 PTPN11 PYDC1 PPBP MAPK14 IFNA7 TNFRSF4 FCMR BST2
IL20RB FCGR2A CCL8 ADCY7 UBE2N CXCR4 PDE1C KRT1 CCRL2 ADGRE2 ADORA2B GSK3A APOBEC3H NOD2 IRS1 PIK3CG POLR3A CTSG IL1RAP ISG20 MAP2K6 IFNK F12 SPP1 C1QC
OAS3 CAMP S100B NCR2 GBP1 MUC5B HTN1 SAA2 LOC102724334 LYN TRIM15 NR4A1 CHST4 EGFR DEFB1 IFNA8 CCL3 KCNN4 TRAF6 PTEN CFP PLA2G4C CRH UNC13D MST1R
STAT1 ELMOD2 PRKCA MAPK3 PPP1R14B FCN3 IL24 LTB4R PLCG1 PTAFR BPIFA2 CLEC4A BMP6 ACKR1 HTR1A ACTB IL17D ELK1 DEFB114 TICAM1 CYSLTR1 DMBT1 CDC42 WFDC12 HDAC5
FADD ERBB3 PTPRC CLEC1A GPR15LG CD48 CASP10 KLRC3 PRF1 INHBA IL19 POLR3C CRP FFAR3 SHC1 P2RX7 GRK2 OTULIN TRIM21 MDM2 PRKD1 AKT1S1 RIPK3 ADCY1 S100A14
C1R CTSS REG3G SPACA3 IL5 OLR1 PRKACG HAMP PPP3CB FRS2 NOS2 TNIP3 IRF3 COTL1 CD80 HTR2C GGT5 LALBA MNDA TRAT1 GRIK2 KITLG SCUBE1 OTUD5 ELMO2
CST11 IFNA10 FGF5 NCR1 IFNA2 FGF1 IKBKG IFNLR1 H2BC21 ADAM15 IFNA16 P2RY11 RPS6KA1 TLR6 ITIH4 LGALS3BP IFNA6 IL10RB IL17RB LIMK1 TRIM4 ADAMTS5 SERPINE1 FGF19 LXN
PRDX5 TFF3 CD19 ADCY3 KLRD1 CRHBP FBXL20 FCGR1A PTK6 TBKBP1 KLRG1 CRK LTA4H TIRAP SUGT1 PARP4 MAP2K1 FBXO9 IL4R MGLL RAB23 VAV1 OGG1 AGTR2 PPP3CA
SOS1 FER PYCARD IL22RA1 BIRC3 MAP3K1 CCL16 BLK AHSG DEFB129 SDHAF4 VNN1 MYH2 MMP7 TRIM31 C1QBP IL32 CYBA RPS27A APOL1 NFRKB PLAA NFKBIZ IRF8 NCR3
JAGN1 ROMO1 CD40LG ZC3HAV1 IFI16 C6 CD163 HYAL2 PHLPP1 TIAL1 NUPR1 ADCY8 CLU KCNJ8 CCL25 ASS1 PDE8B DRD4 IL6 CX3CR1 GPR68 PRKDC EPHX2 CCR1 PTX3
CTNNB1 AIF1 TNFAIP8 PRKCQ PAK2 DDX60 RIPK1 CXCL9 CD247 SGMS1 BCL2 POLR2H PLA2G6 SAMHD1 TRIM32 DEFA5 GBP6 NLRC5 MYO10 ULBP1 BMPR1B IFNA4 BCL10 IL23R LOC102725035
ARPC3 NFATC4 IPO7 TBK1 ANXA3 TYROBP DCDC2 DEFB128 NFATC2 CCL20 ACTR3 RELB TLR3 IL18RAP DUSP4 NFATC1 DEFB113 AK7 LYZ HSP90AB1 TAX1BP1 CD86 GPER1 UBE2D1 FOXO3
ADCY5 TRAF2 ATF1 FGF7 PHLPP2 IFNAR1 NTRK2 MASP2 F11R HLA-E CCL19 PRKCE SIGLEC15 NCKIPSD FGB PLK5 LILRA1 PELI2 CLEC4C MAVS TAB3 CCR9 KIR2DS3 IL15 ACTG1
CR1 CD160 JAK1 PIK3CD MBL2 TSC2 S100A12 TRIB3 DTX4 TRIM25 LGALS3 ELANE RNASEL POLR1C PIK3R4 FYN AZU1 STAT3 SSC5D DEFB131A LTA CACTIN HDAC9 ABCF3 B2M
CST3 RELA FGF6 CCK SEH1L TRIM14 CXCL11 RAB1A DEFB136 SIGLEC14 H2BC1 SERPINF2 OPTN S100A7 DICER1 MAP2K7 MAPK7 PIK3CB APOA2 PRKAR1A RNF135 PIK3R2 NLRP10 TNFSF8 S1PR3
TREX1 RAC1 ITCH TSPAN32 JAK2 S100A8 IL36G CARD9 PRKAR1B IL18 PELI3 TRIM13 PPP3R1 BNIP3 SP140 STAB2 IFNW1 AIM2 AGO3 RNF19B CLEC4D NPFF PPP2R5D PNMA1 AXL
IFNB1 TUSC2 SIRPB1 MYO1F BATF FGF16 SFTPD GAB2 DEFB112 DEFA4 CARD11 IL36RN RPS6KA4 LCP2 PENK CLEC7A POLR1D TRIM10 IL12A UGT1A1 DNAJC3 DEFB115 IL10 THEM4 F2R
ADCY6 SCN9A EIF2AK2 ITGAL CLEC1B PPARG GRM7 CCL18 FCGR3A PTGES C3 CD46 POLR3GL TNK2 GBP2 IFIT2 TACR1 NLRP4 CSF1R PRSS2 CHST2 IL20 IL9 SLAMF7 CASP9
MAP2K4 CD83 IL36B RICTOR UMOD VDAC1 CNPY3 MRE11 NFKBIA FGA TREML1 ORM1 NOX1 NPY2R NAIP OASL POLR2E IFNL4 GBP3 IFNG TBXA2R C1QB JAK3 CXCL2 CELA1
SRPK2 MEFV MARCO TRIL VTN FGFR3 MAPK10 AOC3 ARPC5 STING1 ALS2 DDX3X IL22 SDC1 NOD1 CCR4 CCR6 NFKB1 IL25 IL23A CR2 LGR4 TNF CFD YES1
CCL5 DEFB108B BTK C7 C3AR1 ICAM1 RNASE6 ADARB1 KIR3DL2 OAS2 TRIM8 NCK1 NRG2 IL31RA DEFB123 CNR2 MICB FCER1G PADI4 CCR3 CLEC10A HRAS MICU1 C8B ABL2
IRAK4 PLPP4 PF4V1 CASP1 BPIFA1 IFNE IL17B CD84 PXK DEFA6 UBB PELI1 RAF1 LAT C4BPB ARPC1A LIAS KIR3DL1 CD207 WAS MALT1 PRKCG BIRC2 CTSB POLR3D
PRKAR2B TUBB4B FCER1A GNG7 ZNF580 H2BC11 DHX36 HTN3 TNFSF4 C1S ERBB4 KLRC2 TOLLIP TREM2 MAPK1 UCN IL17A WIPF1 IL13 CD3G IRF9 MSRB1 LCN2 MAPKAPK2 TLR4
GSK3B MID2 LY86 DEFA3 FGF8 TNFAIP3 CD4 MECOM LTF CXCL5 PF4 TIPE2 NLRC4 MMP25 PDGFB BRK1 FOXO1 TGFB1 VGF LCK BMP2 TXN APOC3 KL AGO1
FGF4 DUSP3 FOS PGLYRP1 HSF1 CRCP REG3A KRT16 AKIRIN2 IFNA21 SPHK1 RAET1E ATG7 CD37 POLR3F OAS1 PRKCZ BDKRB1 COLEC12 SAA1 ATF2 ADORA3 NOX4 IFNL3 POLR3H
CXCL10 PLA2G2E DROSHA DEFB134 NRAS NDST1 RBPJ AOX1 S100A9 ADAM8 PDE1B ELMO1 ISG15 VAV3 AGO2 PLD1 CD40 IFNA5 CD300E RNASE3 IFIT5 CD59 DEFB110 ADAMTS4 FGF17
CFHR5 RAET1L XRCC6 CLEC4M MAPK11 STAT2 ELF3 IL27 APCS CFB VCAM1 HRH4 BNIP3L IL17F NFX1 LBP CD180 LAT2 DEFB119 CREB1 CLEC2A ABCF1 CD300C PROK2 ADGRE5
APOBEC3G IFITM3 UBA7 C5 HERC5 BATF2 RPS6KB2 TSPAN2 PRKACA CXCR1 PLSCR1 ITGB2 APP SRPK1 CCL22 MAP2K3 PTGS2 FOXO4 ADRA2A CD74 ART1 IFIT3 DDX41 DEFB124 CAPZA1
PDGFA SARM1 PGLYRP4 MX2 TNIP2 PIK3CA RNASE7 CCR7 AGO4 IFITM1 F8 COCH PRSS3 MAPKAP1 TLR5 FOXN1 NFKB2 CYFIP2 TMF1 CSK MTOR ITGB1 LPO REL EXOSC5
IKBKE KRAS ATRN LSP1 WIPF2 TNFAIP6 NMI PIK3C3 AOAH NCKAP1 CD28 PGLYRP2 TRIM56 HRG ZAP70 HLA-G POLR3G CHGA TYK2 EGF PTGER3 EPX NGF CLEC5A PRG2
GZMB DCD NFAM1 GZMM MASP1 BCL6 LY96 MYO1C LIPA PDGFRA KCNJ10 SIGIRR IL27RA RNF125 BDNF TNFRSF14 NLRX1 MAPKAPK3 ACVR1 STAT5B MDK FES DRD1 HSP90AA1 PTGS1
LILRA2 MR1 MIF PAK1 OPRK1 TLR9 DEFB121 RASGRP1 PLA2G2D PRCP XCR1 IFNA17 IFI44L H2BC12 DEFB133 TLR1 STAB1 NOTCH2 CYLD ADAM17 CXCL3 IL6R BAD MPO HP
NRG1 INHBB TNRC6B ADAR SERPINA1 DEFB126 MICA LILRB5 DUSP7 ACOD1 SCG2 GRAP2 CLEC6A MAP3K5 ACTR2 IFNL2 CEBPB CHUK WASL SYK NFATC3 IFNL1 BDKRB2 TLR7 IL36R
CXCL13 TP73 APOBEC3C CXCR3 PLCG2 CD55 PGLYRP3 IFITM2 APOBEC3B NRG4 APOL3 POLR3K MEF2C FGR GNLY CXCL1 AIMP1 CCL23 ATG9A ARHGEF2 CD209 CEBPE TLR10 FGFR2 DAB2IP
ADCYAP1 IL12B TRIM28 TEC CAPZA2 THBS1 ZNF148 TUBB CTSL C1RL CEBPG STAT6 RIPK2 TPST1 CD14 WASF2 AFAP1L2 FGF3 SMAD1 ABL1 NCF2 HBEGF PIK3R1 IRGM ITPR2
MAPK9 TRIM5 MAPK8IP2 TRIM26 KDM6B PRDX1 BCL2L1 IL37 IL1B PANX1 IRF1 TKFC RAET1G ANXA1 PLGRKT UNC93B1 B4GALT1 IRF4 SIKE1 LILRA3 CSF3R ITPR3 CDK1 LGMN IRF5
WIPF3 LILRA5 BECN1 ACP5 CTSK EXOSC4 DEFB132 SLAMF8 IRS2 DDOST C5AR1 ALOX15 POLR2F CCL21 PML NEUROD2 ATG12 FGF18 CD300LB PTPRCAP NFE2L1 PLD2 CXCR6 CCR5 GPAM
GJA1 HYAL3 RPS6KA3 DBI SERPINA3 ZBTB1 PARK7 FGF10 IL2RA NRROS NFKBID ILF3 FGFR4 RIGI ABCC9 CARD18 SRMS SPON2 SLFN11 TNFRSF1B PSG3 HDAC4 C8A GAB1 CDO1
DEFB135 DDIT4 CGAS NCF1 PDPN CD8A USP46 IL34 LRRFIP1 INS SOCS6 MS4A2 TAB2 KLB C1QA ULBP2 ERBB2 IRF7 TNRC6C ITK SELP JCHAIN CFI PMAIP1 SIGLEC1
FRK GAL ULBP3 FGF22 CALCA VEZF1 ACKR2 IL26 THEMIS2 CCL24 TAB1 XRCC5 AKT1 IL1A MAP3K7 C4BPA MLF2 CAMK4 TANK MX1 TXNIP NR2E1 DEFB118 MEF2A FAM111A
TRAF3 C2 F2 LYST IGFBP4 MLST8 ITGAM PLA2G2A STYK1 TNK1 KLRC4 NOTCH1 IL17RE TCIRG1 HRH1 HCK IFNA14 C9 TAP1 BLNK DEFB125 IL36A GRB2 DEFB116 MATK
MAP2K2 TPSAB1 AHCY PDPK1 IL17C CHI3L1 GALP KIR2DL4 SRC MECP2 SH2D1A DHX9 TRIM22 C5AR2 RSAD2 CCL7 BAIAP2 KIR3DS1 F2RL1 TNFRSF1A LEAP2 FCN2 EREG APOBEC1 CX3CL1
CDKN1A ANKRD17 NLRP3 TRIM62 CCL26 CXCL6 RPL39 IKBKB PAGE1 PTPN6 ADCY4 POLR2L CAMLG CDKN1B CD36 CYBB FGFR1 CXCR2 OPRM1 GATA3 SELE CCR2 SAA4 UBA52 POLR2K
CD5L ZNF175 SLC11A1 FGF2 MEP1B PRKAR2A TRIM27 CHST1 POLR3B BMX RPS6KA5 FGF20 PDGFRB LILRB1 HNRNPA0 PSTPIP1 PROS1 ITGB6 DEAF1 MOV10 APOL2 PLP1 CRISP3 UBE2D3 IFIT1
BCL3 CCL13 HYAL1 CORO1A FGF9 UBC MAP4K2 ORM2 CASP8

Gene list: defense response
Reactions, triggered in response to the presence of a foreign body or the occurrence of an injury, which result in restriction of damage to the organism attacked or prevention/recovery from the infection caused by the attack. (Gene Ontology, GO_0006952)
Link: http://amigo.geneontology.org/amigo/term/GO:0006952
